# rock2a

Organism: Danio rerio
Source: FishEnrichr library GO Biological Process 2018
Set type: genes annotated to a Gene Ontology biological process

Genes (70):
- ankrd6b (ankyrin repeat domain 6b)
- wnt5b (wingless-type MMTV integration site family, member 5b)
- rac1a (Rac family small GTPase 1a)
- tab2 (TGF-beta activated kinase 1 (MAP3K7) binding protein 2)
- apela (apelin receptor early endogenous ligand)
- eaf1 (ELL associated factor 1)
- afp4 (antifreeze protein type IV)
- dnaaf1 (dynein axonemal assembly factor 1)
- stat3 (signal transducer and activator of transcription 3 (acute-phase response factor))
- tmem67 (transmembrane protein 67)
- itgb1b (integrin subunit beta 1b)
- tdgf1 (teratocarcinoma-derived growth factor 1)
- ift74 (intraflagellar transport 74)
- cyt1 (type I cytokeratin, enveloping layer)
- megf8 (multiple EGF-like-domains 8)
- mapkap1 (MAPK associated protein 1)
- mxtx2 (mix-type homeobox gene 2)
- ctnnd1 (catenin delta 1)
- fzd2 (frizzled class receptor 2)
- slc39a6 (solute carrier family 39 member 6)
- cdk5rap3 (CDK5 regulatory subunit associated protein 3)
- pcdh18a (protocadherin 18a)
- gna13a (G protein subunit alpha 13a)
- cdc42 (cell division cycle 42)
- mcu (mitochondrial calcium uniporter)
- mapk9 (mitogen-activated protein kinase 9)
- bbs7 (Bardet-Biedl syndrome 7)
- bbs5 (Bardet-Biedl syndrome 5)
- smad5 (SMAD family member 5)
- sox32 (SRY-box transcription factor 32)
- wnt11 (wingless-type MMTV integration site family, member 11)
- vangl2 (VANGL planar cell polarity protein 2)
- dsg2.1 (desmoglein 2, tandem duplicate 1)
- ptges (prostaglandin E synthase)
- csrp1a (cysteine and glycine rich protein 1a)
- irx3a (iroquois homeobox 3a)
- zeb1b (zinc finger E-box binding homeobox 1b)
- mkks (MKKS centrosomal shuttling protein)
- mks1 (MKS transition zone complex subunit 1)
- ofd1 (OFD1 centriole and centriolar satellite protein)
- apoc1 (apolipoprotein C1)
- yes1 (YES proto-oncogene 1, Src family tyrosine kinase)
- lzts2a (leucine zipper, putative tumor suppressor 2a)
- nanog (nanog homeobox)
- mcc (MCC regulator of WNT signaling pathway)
- eaf2 (ELL associated factor 2)
- def6a (DEF6 guanine nucleotide exchange factor a)
- churc1 (churchill domain containing 1)
- rhoab (ras homolog gene family, member Ab)
- ezrb (ezrin b)
- dkk1b (dickkopf WNT signaling pathway inhibitor 1b)
- drl (draculin)
- bbs9 (Bardet-Biedl syndrome 9)
- dscama (DS cell adhesion molecule a)
- arl6 (ARF like GTPase 6)
- mapk1 (mitogen-activated protein kinase 1)
- ift88 (intraflagellar transport 88 homolog)
- has2 (hyaluronan synthase 2)
- cep290 (centrosomal protein 290)
- b4galt1 (beta-1,4-galactosyltransferase 1)
- gna13b (G protein subunit alpha 13b)
- acvr1l (activin A receptor, type 1 like)
- bbs4 (Bardet-Biedl syndrome 4)
- lpp (LIM domain containing preferred translocation partner in lipoma)
- map2k4b (mitogen-activated protein kinase kinase 4b)
- fer (fer tyrosine kinase)
- diaph2 (diaphanous related formin 2)
- gdf3 (growth differentiation factor 3)
- tnika (TRAF2 and NCK interacting kinase a)
- fzd7a (frizzled class receptor 7a)
